Relations of Homo sapiens ZCCHC8 in MSigDB transcription factor motif sets, through Pathway Commons

ZCCHC8 has its expression controlled by E2F1; E2F4; RB1; RFX1; SOX9; SP1; TFDP1; TFDP2.